glycogen storage disease III
Caenorhabditis elegans, Alliance of Genome Resources disease annotations

A glycogen storage disease that is characterized by an accumulation of abnormal glycogen with short outer chains and that has material basis in homozygous or compound heterozygous mutation in the AGL gene, which encodes the glycogen debrancher enzyme, on chromosome 1p21.

Identifier: DOID:2748
Synonyms: amylo-1,6-glucosidase deficiencies; Amylo 1,6 Glucosidase Deficiency; Cori's Disease; Cori Disease; Coris Disease; Debrancher deficiencies
Parent terms: is a autosomal recessive disease; is a glycogen storage disease
Evidence codes: IEA electronic annotation

Associated genes (1):
- agl-1 (Glycogen debranching enzyme): implicated via orthology, IEA based on AGL (Hsa), Agl (Mmu); IEA based on AGL (Hsa)
